Schopf-Schulz-Passarge syndrome
Mus musculus, Alliance of Genome Resources disease annotations

An ectodermal dysplasia characterized by multiple eyelid apocrine hidrocystomas, palmoplantar keratoderma, hypotrichosis, hypodontia and nail dystrophy that has material basis in homozygous or compound heterozygous mutation in the WNT10A gene on chromosome 2q35.

Identifier: DOID:0111647
Synonyms: eccrine tumors-ectodermal dysplasia; eccrine tumors with ectodermal dysplasia; keratosis palmoplantaris-cystic eyelids-hypodontia-hypotrichosis syndrome; keratosis palmoplantaris with cystic eyelids, hypodontia, and hypotrichosis; palmoplantar hyperkeratosis-cystic eyelids-hypodontia-hypotrichosis syndrome; palmoplantar keratoderma-cystic eyelids-hypodontia-hypotrichosis syndrome
Parent terms: is a autosomal dominant disease; is a anodontia; is a ectodermal dysplasia; is a eyelid benign neoplasm; is a palmoplantar keratosis; is a hypotrichosis
Evidence codes: IEA electronic annotation

Associated genes (1):
- Wnt10a (WNT family member 10A): implicated via orthology, IEA based on WNT10A (Hsa)
